Organism: Homo sapiens
Source: Harmonizome dataset ENCODE Histone Modification Site Profiles (part 1 of 2)
Set type: histone modification site profile
Association: gene-histone modification site profile associations by modification of histone near gene in cell line
Measurement: histone DNA-binding by ChIP-seq

Genes (4966):
DUSP2, DOCK7, THAP8, ZNF264, FAM32A, ETHE1, ZBTB4, NSMCE1, TUT1, APIP, RBM43, ZNF808, TERC, TDRKH, GFOD2, TOP3B, ATP6AP1, NABP2, RPL7A, LOC728739, FBXO9, TRAPPC5, EPB41L4A-AS1, SNORA6, PCYOX1,
BLOC1S5-TXNDC5, MAU2, ZNF799, GSTCD, TLE4, COPZ1, HSBP1L1, ZNF862, GALE, C8orf82, DHODH, ZCCHC4, HMG20B, RING1, RAB5B, ZC3H6, WDR47, HARS2, PPP1R3D, MDP1, PREB, TMEM62, FAM86DP, PPP1R3F, TBL2,
TUBGCP6, SNORD32A, ZBTB48, ABCA3, PSMB5, CLHC1, PLAGL1, LOC148413, ZNF525, SPACA5, RNF185, TBC1D14, CYB561A3, UBALD1, ELP2, MVK, PPM1F, KIF18A, LYRM1, MRPL37, TAF6, TSN, MTHFR, DNAJC11, SGCB,
APOBEC3C, CCDC138, CCDC22, MLF2, RRN3P2, FKBP1AP1, PRR12, BLMH, PSMB4, SREBF1, RBM42, GPX7, CHCHD4, SRRD, OXLD1, DHRS12, ZNF765, DLEU2, GPX4, MEGF8, MORN1, SP1, PLIN3, LINC00115, CPTP,
RAD54L2, LACC1, SNORD15B, CCSER1, RNF130, ZNF324B, ZMAT2, GRAP, ATG2A, DRC3, LCMT2, TMEM107, ZNF579, SNORD19B, CIB1, MRPS30, MTX3, MAVS, MIR3146, THG1L, HECTD3, IVL, STAP1, RNASEK, AP4M1,
TRAPPC12, CEP162, IRF3, LOC642846, PRR18, UBE2Q1, SNORD126, RGCC, SF3B6, CCDC71, FZD6, LOC100507600, PGAP6, PTMS, UBL4A, TADA3, RMND5B, CNR1, ATP1A1-AS1, CIBAR1-DT, CBY1, NT5C, LOC339874, LOC100507373, VCF2,
NCKIPSD, MIA3, SEC13, SLC20A1, SMIM29, SLC35F5, CYB5R5, RBAK, PA2G4P4, BBOF1, SPAST, RNLS, TCEAL4, MSTO2P, GPAA1, SIGMAR1, MAPK3, LRRFIP2, PIR, SLC39A6, CHAF1B, ATP9B, CCDC124, GTF2H1, MRPL39,
ZNF839, LINC00309, TPRKB, BBS7, INTS14, RANBP2, SCARNA6, KBTBD7, LRRC61, BRICD5, ZNF133, RFX5, GCDH, ZNF438, APOL6, SNRPD2, SRXN1, CNNM2, ZNF607, CKAP4, POLR2M, CASD1, ZNF613, SLC29A2, CCDC78,
PRPSAP1, KNSTRN, ZNF141, ANXA2R, PNKP, GAB2, RWDD2A, GORASP1, ZNF594, PTMA, SLC67A2, P2RX5, PLD4, FTH1, TMEM44, TMEM18, KHK, SLC25A19, KL, KNOP1, DDHD2, INTS2, RIPK2, FBXO44, TTK,
ZNF559-ZNF177, MIR130B, METTL4, PABIR1, URGCP, FFAR2, AVEN, USP5, CHKB-CPT1B, PEMT, FCRL5, SHMT1, IL27RA, DHRS1, FLII, TOR2A, SNORD58C, RSPH3, BORCS8-MEF2B, NPHP3-ACAD11, MGMT, CAPNS1, RPUSD1, RAD51D, INTS3,
BTBD6, MIR3191, TP53INP1, GABPA, BET1L, PHOSPHO2, ULK4, MZB1, TIMCC, PDK1, EXOSC6, FOXM1, SGPL1, RGPD5, HELZ2, SNX20, ISY1-RAB43, NEURL4, SLC7A7, RRAGC, MIR25, GSTP1, KXD1, LPCAT4, ZNF268,
FITM2, CYB561D2, FANCM, METTL16, ZNF574, TIGD7, SLC35B4, PWP1, MTRF1, ZNF414, RBM41, ZNF763, GINS3, CBFA2T2, NGDN, DYRK1B, NAGLU, PSMC4, POLR1C, CCDC7, BMS1, ARFIP2, CLTB, KLHL17, GBP3,
MIR620, MIR19B1, IDH3G, OPA3, PIP4K2B, MAP7D1, ZBTB2, FBXL19-AS1, CISD3, B4GALT2, UBE2F-SCLY, COQ3, RNFT1, SNORA21, B4GALT7, FAM50A, SEPTIN9, GLMN, NUDT21, NOL12, SNORD33, CHLSN, KCTD6, ZNF138, H2AC8,
HMGN1, SNORD75, EFHC1, MIR658, PRPF4, BUD23, PIAS3, N4BP2, UBN1, TIMM10, ADPRS, GABPB2, QPRT, C2orf76, NDC80, ZFYVE9, ZNF519, SLC35D2, MRM3, MIR3939, LYSMD4, FJX1, PRDX5, ERLN, SETD3,
PABIR2, EIF3K, RHPN1, KRABD4, BACC1, ALG14, RAB24, PSMD2, MIGA2, BEND3, SEPTIN7P2, MPHOSPH10, IMP3, BCAS2, MANEAL, DNAJB11, RANGAP1, TARS3, CFAP410, RNASEH2C, RHOV, TSPAN17, LEMD2, PIGZ, PFDN5,
MAP3K9, MRPL23, MARVELD2, ZFTA, ECI1, H2BC14, SNORD48, NCF1, DAP3, MOCS2, BLOC1S5, ZSCAN26, TSEN54, TMED4, ASB16-AS1, ZNF830, PABIR3, BRME1, HAUS7, SEPTIN8, RGPD8, SSNA1, NUCB2, NIPSNAP3B, ACAP3,
DGKQ, ATG4A, NEMF, ZNF878, LACTB2, DAGLB, HIGD2A, MCCC1, APLF, SLC3A2, MRPL49, PPP1CA, IMPA2, CHTF8, FERMT3, BANF1, IMPA1, EFL1, POLE2, TYMS, CCDC163, VIM, B3GAT3, CCDC152, TOM1,
CRY1, MON1B, ZNF625-ZNF20, STN1, NUFIP1, EIF3L, SECISBP2, NEK11, PDCD2L, ANGPTL6, MIR564, ERMN, C17orf75, GOT1, CDKN3, SNORA61, C15orf61, TEDC1, RAB11B, CHIC1, TUBG2, TMEM184B, TNFRSF14, H4C12, SLIRP,
ZNF48, H2BC13, HMGCL, SANBR, IRF2BP1, RCN2, CCDC9, PDK2, SH2D2A, STRADB, SNORA36A, COG1, KATNIP, UTP3, ACOX3, DDX56, LRRC49, TRAF3IP3, NDUFAF1, TM7SF2, SLC25A28, SNORD57, SLC35A4, LTB4R2, TEP1,
C18orf54, LPAR2, USF3, PDRG1, THAP3, EP400P1, ESR2, CHP1, ANKRD49, CWC15, SGTA, PDXDC2P-NPIPB14P, ACTR3B, LGALS14, PMS2P4, HEATR1, SNORA71A, GYG1, RPS21, ZDHHC24, PLXNA1, SRM, SH2B1, KMO, H3C6,
CRYM, SLC35G1, ANKMY2, TRUB1, SLC8B1, LOC220729, NFKBIB, DYNLT3, GOLGA2, SMARCE1, SHB, LOC439994, PCNX2, PITHD1, NEU1, SSRP1, FAM193A, SYNJ2BP, LRFN4, SLC37A2, EID2B, EIPR1, STYX, ACAD10, MIR3651,
NT5M, RGS9, ZNF813, SNORD88C, ALYREF, MLLT6, UFC1, EIF1AD, DARS2, VNN2, AKIP1, ZNF746, MAP3K13, PSMB6, WRAP53, MARS1, MUM1, NUF2, ZNF451, GPHRA, NIPSNAP2, SNORD4A, ASB6, IFT57, SYNJ1,
VCF1, ESS2, PEBP1, FLJ30679, PBDC1, C12orf57, CCDC61, ATP5F1A, ZFP90, HIRA, CNTD1, PCBP4, UBXN6, TYMP, NOP9, RPS28, PLEKHJ1, ATAD3A, MRPL4, CC2D2B, PLPP6, DYNC2I2, ZW10, UBL5, CCDC85B,
CDHR2, POMZP3, HPCAL1, GPR150, PXMP4, FAM177A1, SFN, MIPEP, LHPP, PET117, EIF3I, MIR612, KCTD7, SIRT2, TANGO6, PCDHGC3, MED25, ANKRD42, LAG3, FEZ2, INCA1, LLPH, ZNF624, ASB8, HTRA2,
ZNF740, ZNF844, POC1B-GALNT4, LRRIQ3, ZKSCAN4, LOC100630923, FSIP1, RBAK-RBAKDN, IFT46, ZNF749, ANKRD27, TREML2, SLC19A1, PET100, TRIP6, SDR39U1, ZBTB49, ZNF461, SYS1-DBNDD2, ILF2, AHSA1, ACIN1, ENG, SNORA72, PIGB,
SOCS7, EEF1AKMT2, BORCS7, SAT1, WDR59, PHPT1, TMEM53, RWDD4, WDR35, TMEM106C, ALKBH6, PIDD1, GIMAP8, DNAJC9, RPL36A-HNRNPH2, SPRYD3, FBXO3, POLE3, TXNDC16, MINDY1, VPREB3, RCAN1, FLYWCH1, PCBD1, FOXD2,
PEX39, RPL19, KRI1, COPS8, HIRIP3, MTFR1L, ASTE1, TIMM17A, TMEM219, MYCBP, RPL7, MCTS2, NIPSNAP1, ZNF585B, CCP110, SNAI3, H4C2, NDUFA2, GPN3, GIMAP1, MIR643, SPATA2L, RPS2, HINT2, STYXL1,
LOC100507250, AP1S1, TCP11L1, CCNL2, CCT6B, ZMYND12, LOC100130987, ETFRF1, MIR4449, WAS, MAK16, IFT88, TSGA10, AP2B1, ELOF1, TTC31, LRRC34, ENPP7, ZNF180, PYCR2, PTER, MIS18A, SDHC, IFITM1, PCLAF,
TRIB3, MBOAT7, ZNF33A, MPV17, RBM45, B3GNT8, MOB2, PIGU, PLOD3, PAXX, MPPE1, DDIT4, LINC01465, CUL9, CENPS-CORT, ABT1, SAR1B, GHDC, TMEM147, SDHAF4, USB1, ATP23, DPRXP4, MIR374A, ANTKMT,
ARL2-SNX15, SCRIB, POM121C, ZNF287, FAN1, CETN3, MTFP1, SMDT1, TEN1-CDK3, KLHDC2, PSRC1, MAPK7, LIAS, ZNF552, CENPL, CASTOR1, MIR3176, MIR4645, MAGOH, CDK5RAP1, GABARAP, SAMD1, MRPS22, OGN, THAP5,
SYMPK, TIMM13, NMT2, TRAIP, AURKAIP1, CALR3, JMJD7, NSUN5, EIF3F, SLC67A1-AS, ZNF41, ZNF675, SLC25A10, EXOC8, CRELD2, PUSL1, LSR, FHIP2B, RBM22, FKBP2, ABHD8, MIR3175, SKA3, ZNF134, PTCD1,
TMEM277P, BICD1, S100PBP, PRORP, LOC642852, HPS3, MIR1976, TXN2, PLCB3, WWOX, PYCR3, ZNF25, SLC39A13, ALKBH4, TMEM169, EMSY, SUGP2, CTNNBIP1, LOC100507346, PRKAR1B, FBXL19, CNTRL, TCN2, ZNF37BP, TOMM40L,
USP34, H2BC26, UTP15, TBC1D25, ZNF35, EXOSC8, BCS1L, RPL36A, PTGR2, RNASEH2A, SLC9A3-OT1, NCKAP5L, UROS, ITFG2, MRPL16, TMTC3, HMGB1, DNTTIP1, FLOT2, PIGX, MOAP1, MCM3AP, ZDHHC14, CNPPD1, MIR3609,
LOC257396, PIK3IP1, CTNS, GNB2, GSS, ZNF563, WDR37, LOC100506801, JAK3, MED23, ELL3, HIGD2B, RNF207, MIR1292, EIF2AK1, C22orf23, EFR3B, ZMAT5, MIR330, NCBP3, TAF13, RNF26, ZNHIT3, DDAH2, HAAO,
LOC100507053, INPP5B, PPP1R3B, ODAD3, ABCD1, CLN5, ZNF547, DZIP1, NAPRT, CST3, USF2, POLR1G, JMJD7-PLA2G4B, IRAK2, ANKRD26, ASAH2B, MIR4288, PGAM5, LRP6, TIMP1, SNORA52, PPIL2, MYL6B, RETSAT, THOC3,
ACD, UAP1, NOMO2, MVB12A, CYTH2, H2BC10, CRYL1, CPT1B, ZNF175, ABHD14A, CKS1B, ZNF569, ZNF234, COX6A1, ABCA7, JUNB, ZNF37A, MRPL58, AGBL2, SYTL3, NOP56, POMT2, KCTD2, RIDA, CEP78,
LOC100506207, MAP3K7CL, AMZ2P1, CYC1, MIR1908, MIEN1, PRR14, TMEM156, EXD3, MRFAP1, DBI, ADAM15, SLC9C1, CYBA, TIMM44, METTL15, SNRNP27, SUGP1, PIGF, MRPS25, FAM89B, PPP4R1L, TAMM41, POFUT2, ALG10,
ZNF222, TMEM256-PLSCR3, ZSCAN20, UEVLD, MAD2L1BP, MTMR8, HACD2, RPL23AP53, YAE1, MTFR1, IQCC, TMEM208, FANCE, C9orf72, GTPBP2, EPG5, NUP133, INSYN2B, ZNF829, RFNG, TSEN34, DEDD2, TUBA1B, ZSCAN9, TIPE2,
IQGAP3, BCL7C, FBXO2, MRGBP, HPS5, SCNM1, GPR155, POLRMT, SUPT7L, POLD2, GNAS-AS1, ARHGAP33, TMEM115, PIGM, MLST8, TBC1D24, NDUFA5, SNORD72, RPS16, CDC42SE1, ATPAF1, TCHP, INPP5K, TPGS1, UBXN1,
C7orf25, MSTO1, GTPBP8, LMAN2L, ZSCAN21, EZH1, KCTD13, HCFC1R1, ARPC5, RNF170, TTC27, AP4B1, DNAAF8, DOHH, FRS3, ANKRA2, FARSA, COG8, CYSTM1, ZNF227, BBS10, SAXO2, FGF11, CWF19L2, ARMC9,
TMEM267, CYB5D1, NDUFV1, MIR4536-1, SDF2L1, SYTL1, UBC, IL1A, NUDT8, SLC35A1, MLH1, HLA-DQA1, MCM9, GALT, PTPN6, ASB9P1, IL40, TTC12, TAB1, CTNNAL1, SNORD36B, PUS1, TTC5, NEDD4L, SEC61A1,
C6orf52, SLBP, TNFSF13, APH1B, EBP, TANGO2, WBP2, MIR3656, VKORC1, CDCA8, IDS, ACTR8, PIGW, LOC100268168, SETD1A, PI4K2A, COPS7A, DNAJC16, PCNT, CHPT1, XIAP, AP4E1, RIC8A, INPPL1, E2F4,
COMMD3-BMI1, ZFP82, HAUS4, EIF2D, RNF32, MICU3, TRAPPC1, MALAT1, HPF1, FRMD8, ZNF337, DNA2, SORD, TBC1D8B, LYSMD1, DYNC2LI1, IPO13, ZNF875, LINC03040, SNORD53, MIR548K, INTS10, RP9P, KLHL27, KHNYN,
LPAR5, NAT14, ZMYM3, MRPL17, STAG3L4, NELFB, PSMC1, INTS5, AGTRAP, SNORA33, BDNF-AS, MRPS12, POC1B, ZNF561, FTL, ACYP1, VKORC1L1, EFNA4, USP20, TEDC2, BRD9, FDXR, GCNT1, PTS, RRP7BP,
AP5S1, SRP19, ZBED8L, VAMP2, SPINT1, TRIM16, ZFAND4, DDX5, HELQ, PAK1IP1, BRF1, NEIL2, CD72, ZNF761, VAMP5, TRMT112, HMGA2, POLR2G, PRORSD1P, SHC1, AURKB, TESPA1, SLC2A8, CUTA, CAPRIN2,
NAA80, IRAK1BP1, UPF3B, YIF1A, FAM221B, TYW1B, PTOV1, AFG2A, FANCD2, ARTN, CYB561D1, NFRKB, C2orf15, RAB5IF, CHCHD6, FAM220A, COMMD3, ZSCAN31, IRAK4, YJU2B, ICOSLG, PHLDB3, FTSJ3, ENTPD7, ZC3H15,
NOL9, DLAT, LOC100288069, TAGAP, MIRLET7A1, KCTD5, SNORD45A, H2BC5, NIF3L1, NDUFB6, MTNAP1, PPDPF, BAG3, HNRNPUL1, SNORA3B, TP53INP2, BTG2, MRPL12, DCTN2, GNB4, BBS4, GK5, OSCP1, DPY19L1, AMER1,
PDCD11, ZNF485, NECAB3, FPGS, UTP6, TSPYL5, DRC8, EXPH5, DRC9, POLE4, CUL7, SAAL1, TIMELESS, MAP3K11, IFT52, F8A1, MRPS7, MIR4667, HPS6, KCTD11, PIGO, DNAJC2, CCDC59, ITPRIPL2, FOXRED2,
RELB, PIGA, TOPBP1, GDF11, MIR4707, PM20D2, CTSD, ARIH2OS, RIOK1, RPL6, COPS9, CDKN2A, USP31, SNORA84, RGL2, CPSF1, MYCBPAP, CCNK, F8A2, SNORD45B, EEF1A1, MZT1, IDNK, CCDC51, SPPL2B,
AGA, ST20, CCNQ, DHX30, UBXN11, DNAJC27, ZNF823, SNORD42B, UBA52, RPSAP52, ERVFRD-1, ZFP69, TMEM192, MIR4666A, SNORA3A, EDEM2, TMEM126B, PAOX, EMID1, HLA-H, HS1BP3, TRAPPC4, MIR762, ZNF487, SFXN2,
ABITRAM, ZBED3, SLC35B1, LOC100506713, RBSN, TOP2A, RRN3, NHEJ1, BCCIP, MPZL3, SMARCD1, LINC00273, FAM161A, DCBLD2, MRPL15, SMG8, CTCF, EPM2A, GATM, MAGEH1, ACP2, ZNF724, MYO3B, DNASE2, MYLK-AS1,
ENDOV, PCDHGC4, PSMD10, GIT1, ZNF865, TRPM2, TOP3A, ZFP41, CDCA2, ABHD11, SERPINH1, B9D1, TRMT5, QARS, SPSB1, ZNF254, SCAMP3, MRPS21, IL10RA, UNC13D, SGK3, MAN1B1, FLCN, MRPL53, BRD3OS,
MIR148A, TIPIN, FLJ21408, DPCD, PDCD2, CDKN2B-AS1, C6orf120, RFX1, ASNS, TMED1, UTP14A, P2RY1, PRKAB2, ZNF181, INTS12, RBIS, MS4A7, RIPOR2, TPP1, RPLP2, FRAT2, IL17RA, CISH, NSMCE2, NAPSA,
TP53TG1, RAD51B, TIMM10B, CFAP36, CAD, EXT2, MIR589, AUNIP, LRRC20, SELENOO, CC2D1A, ALKBH3, PARP9, RPL23A, POC1A, SVBP, DPH6, RIC3, MICOS13, PRR14L, COPA, SNORD46, BICRAL, PICK1, APOBEC3F,
ALDH2, ALOX15P1, STK36, RANBP1, FAAP24, C1orf220, C12orf43, LXN, SNORA7A, ZNF274, COG5, SOX12, SNORD18C, EFCAB13, HDHD3, ZNF773, CCDC43, SLC25A53, NUDCD2, FGL2, BRWD1, POLR2C, TCEAL8, POGK, STK33,
HSD17B10, CENPI, MIR19A, OSBPL7, SLC37A3, ZNF7, NOL7, MRPL41, TIMM17B, HSD17B7P2, PATL2, LMLN, PPP1R12B, GPR84, ZNF85, RPL29, SCRN3, LRRC27, MBD1, CCDC110, ACADVL, POLG2, NIPAL1, POLR3C, ABCA17P,
LRWD1, ECE2, MT2A, DMAC2, POLI, SCARNA16, TXNDC5, SLC12A9, XRCC1, PHF2, ACP5, PDAP1, MSRA, ANKRD24, ALDH1L2, PDXDC1, IL32, HAUS5, HINFP, CEP43, EMC10, SF3A2, IFT172, FARP1, LIMD2,
ZBTB47, BCAP31, MCEE, IQCK, PUS10, RNF40, ZNF880, SNORD21, ZNF619, CPPED1, KIF24, NLE1, EMC1, GPATCH4, PBX4, SNORD93, MIR4657, IFT38, SLC25A16, TMEM177, ARHGEF6, PACRGL, ACER3, MMACHC, DENND1C,
ING5, SNORD4B, ZNF79, ZCCHC17, CD2BP2, MED11, EXOSC3, OR2G6, LOC100379224, DERL3, TXNL4B, HECTD2, BRAT1, ZNF621, AAAS, TRIM65, RANGRF, MBD4, NR1H3, LMNTD2, SNORD76, UBE2T, GFM2, LPAR6, ZNF165,
PKD1, ZNF786, COMMD2, BST2, RIT1, RRP8, SLC26A6, BBS2, CDK5RAP3, EEF1AKMT1, RPS6KA5, APEH, FAM50B, CRADD, CEP290, BBLN, DDX19A, SNORD55, BRI3, POGLUT1, TRPT1, CCDC141, ARMH1, ESPL1, CFAP61,
DNAL1, HSD11B1L, HAX1, ANAPC4, NUDT16, MECR, NIT2, FAM81A, ARHGAP42, FIS1, FCHSD1, H6PD, SLC39A3, ANKRD36BP1, IFT25, NAP1L2, ERLIN2, CXorf38, VPS45, CEP89, SLC25A40, CEP164, BLTP2, PSMB3, TTI2,
GPC5, PRSS21, GARIN5A, SAMD9, SNORD1A, NMRAL1, ZNF182, CAMKMT, ARL6, ZNF792, TAX1BP3, SUMO1P3, USP19, ACOT2, ATG9A, UNKL, PYCARD, BCL2L2-PABPN1, UCK1, USP42, INO80E, ATP5MC1, PA2G4, ADHFE1, MIR4519,
MICALL1, C5orf22, PIK3C2A, LOC652276, RPS6, MRPS26, ZNF688, MYG1, FANCF, EVI2B, YBEY, PRR34, ENTREP3, ZNF532, ZNF655, TIMM23, LDAF1, ZNF668, APOO, TOX2, CSTB, PARP2, RNF187, POP5, WFDC3,
SACK1G, XAB2, CNN2, LOC100505666, GPS1, FBXW5, CRTAP, TRUB2, NBR2, LYRM9, SIDT2, DBT, NOTCH2NLA, ZNF691, LENG9, KAT8, ARFRP1, GTF2E1, SCML1, NKAPD1, MRPL46, NEK4, EXD1, SHKBP1, RAB3A,
FAM234A, SCARNA15, DEAF1, RPL14, FAM222B, ADCK2, NHP2, MRI1, STAG3L2, PRICKLE4, PIGS, ANKRD36B, FANCG, TERF2IP, OR2T1, TPD52L2, PLPBP, LOC654342, EIF2B5, MVD, KCTD21, TROAP, CLUHP3, FECH, AP1G2,
SWI5, ZNF91, ATRIP, MYO1C, SLC68A1, ANKRD30BL, PRKDC, SNORA17A, SOCS3, DNAJA3, SLC31A1, KYAT1, SAMM50, IKBKG, ARL6IP5, MAZ, PSTPIP1, FAM76B, SIRT6, ZNF554, ZNF510, MIR1343, HEXD, ZNF557, COX10,
SLC16A6, AUP1, ANKS1A, MRPS23, NDUFS7, CCDC15, KATNB1, LOC100130451, ZNF83, SNHG9, LIMA1, VAMP3, PRDX2, ZDHHC4, GPHRB, LOC100289561, SAP30, DNAJC30, LOC100630918, TRAPPC11, UBFD1, HLA-L, FAH, GFM1, MIR4258,
CDKN2D, NEURL2, RNF24, HACL2, PPARA, NR1H2, PAXBP1-AS1, GTF3C6, H2BC15, LOC93622, UMODL1, ORMDL1, FASN, SNORA60, POLR2F, YARS1, ZNF496, SLC25A6, ALG5, SPSB3, BIRC5, FUT2BP, TMEM39B, NCSTN, MMAA,
SNORD50A, TOR4A, TPR, INO80B, SAP130, TP53, ZNF248, BCL2L13, ITGB3, DNAAF5, ZNF441, LYRM4, RINL, FBXL20, ZNF616, SHPK, SRSF6, POLR1H, MIR320A, MFAP1, RAMAC, ANKS3, DHRS13, BUD31, SNORA16A,
RPS13, INTS11, TACO1, PCYOX1L, GLUL, CDC26, RNF138P1, DVL1, CCDC97, MCM5, ARID5A, PRMT2, F2RL3, RTEL1-TNFRSF6B, NDUFA7, C1orf56, CYTOR, WDR62, SNORA71C, ETAA1, XPA, TMBIM1, REC8, IRF7, DDRGK1,
MRPL57, C1orf122, RPL27, NXF1, ZNF837, WDR73, HEATR5A, SNORD24, CDKL1, ARSK, TXNDC17, NARS1, SMC6, FBXO10, LOC648987, SNAPIN, TIMM22, CEP97, CBLN3, SNORD36C, LRRTM2, ZFP30, FOSL2, ZNF189, PITPNM1,
TYW1, PEX11B, TPM2, HNRNPH2, C16orf54, WDR83, ZNF596, SLC44A2, SCRN2, GUSBP4, STIP1, MIR9-1, SPICE1, CARD9, BORCS8, ATG10, POLR2J3, ZDHHC6, RIPK3, RPS27A, MAL, SLC25A15, DNASE1L3, BAD, HIC2,
TPK1, GMIP, ING3, DEPDC5, PPOX, NPRL2, ZNF224, RIN3, ULK3, KLF8, GGNBP2, CHPF2, ILK, IFT70B, DMC1, LOC100132356, ITM2B, LINC00324, RER1, RNF181, UAP1L1, SMARCC2, CCNE1, WDR77, LRRC46,
PGPEP1, SH3BGRL3, LYPLA2, DCXR, UPF3A, IARS2, TMEM237, CFP, NUCB1, FERRY3, STOM, IFT140, ESRRA, KCNA2, FAM167B, ALG8, ZNG1E, TRAPPC9, NDUFB8, RAB40C, PRPF8, PREPL, PSMD8, LANCL1, ARL2,
NBAS, LENG1, VTI1A, OGFOD1, RASSF7, NOD2, ZNF324, C19orf47, PCED1A, MED16, PRELID1, TIGD2, LMBR1L, POLR1D, CYTH4, WDR3, SERINC5, TMUB2, DBP, APEX2, METAP1D, RCOR3, BOP1, TMEM214, TMEM65,
JAM2, HDAC5, EML3, DCPS, ZNF304, TMEM42, ODF2, ITSN1, ACTB, COA3, MCRIP1, FAM216A, CCDC57, ERGIC3, EID2, PLA2G12A, DENND6B, CHEK2, DBN1, PIGT, ABHD6, SNORA67, TSSC4, RPL28, ARSA,
SDHAP1, SPIB, SEC61A2, ALG9, CRYZ, ZNF160, SETMAR, STX17, ERG28, IDH1, COPRS, SNORD99, NBPF15, L3HYPDH, ANAPC11, LIAT1, UNC119B, LAS1L, PLXNA3, TAF3, TMEM256, H1-10-AS1, FUNDC1, CD99L2, CHDH,
MED18, LDAH, FBXO41, SNORA80A, XRCC4, IMP4, RPS26, GTF2H3, NDUFA3, DPH2, NADK2, H4C4, TMEM50B, CD37, ACOT13, ITGB1BP1, TUBA1C, BCL2L12, ZNF587, CKAP2, EXOSC10, SNORA4, TWNK, MAPKAPK3, SNORA44,
AFG1L, ZNF407, MIR3655, TBCC, NFKBIA, ZNF776, PARPBP, IPO4, CENATAC, SIX5, ZNF714, HOTAIRM1, SELENOW, BCL2L10, ZNF70, AGPAT2, L3MBTL3, SLC16A1, GTF2H2C, TOB2P1, UCHL1, SWT1, SNORD87, ZNF585A, CCNH,
SNORA7B, PRMT5, CPSF7, POLR3GL, SNF8, H3C11, ASF1B, ZNF28, RCC1L, ZNF512B, METTL5, THUMPD3, FBXO21, MIR22HG, RP2, CTU2, RPL15, INO80B-WBP1, TMEM138, EPHX2, STARD5, ZNF426, BCL2L14, POLR1E, HNF1B,
ARHGAP1, C15orf62, SNORA24, PLTP, FAM185A, USE1, ZNF8, HLA-DRB6, GNA12, ACP6, UNG, DNAL4, ZNF841, MIR1184-1, TMEM79, SF3A3, GATAD1, PEX6, MTCH2, ZNF341, COMMD4, DMAC1, CTDSP1, ZNF343, SLC30A6,
CMPK2, TIMM29, UXT, MMS22L, ZNF23, VPS9D1, RAD51AP1, CCDC159, WWC3, RSRC1, RND1, ZNF738, H1-5, RGL1, COPS6, RPA2, PDPR, ABHD14B, SPRYD7, ENKD1, B9D2, HASPIN, NUDT15, THAP7-AS1, FKBP11,
SGO1, FKBP7, ERBB2, CHCHD5, CPSF3, CHRAC1, CLN3, VPS13D, RPS6KA2, LOC100506844, STING1, GGA1, PCGF2, ALS2, LYRM2, MIR3150B, LTA4H, DNAJA4, GPATCH11, RNF216P1, RPAP3, OASL, KMT5C, MIR1200, TTC39C,
LOC150776, HMGB2, ACYP2, SNORD66, MFF, PIF1, CYP2U1, RAB4A, RUNX1-IT1, COMMD7, SDHAF2, POLR3B, SBDS, USP49, SLC39A9, SAT2, ADRM1, SUB1, PRKD2, TSPAN12, RAD17, IFT81, BSDC1, EBNA1BP2, ZNF530,
WIPI1, TBC1D7, UFSP2, MRPL21, MAP1S, SHBG, RRP7A, SMIM8, RITA1, MAGED2, CLASRP, DENND1B, ALG3, FAM76A, SOCS1, DPF3, NSDHL, RTTN, BHLHE22, GTF3C1, ADAT1, METTL22, MYL6, ADAM8, CSAD,
PHF11, NXT1, GADD45B, PLCB2, MRPS10, THAP1, TPST1, C1RL, C14orf119, TAF7, NUP85, EXT1, CCDC82, RFT1, SNORA50C, GALC, ECHS1, ADI1, DIMT1, GLT1D1, CEP20, HEBP2, TAF6L, PODNL1, ZCCHC9,
MIR663B, KGD4, CHRNA6, NUP214, DSTYK, PRXL2B, DUS3L, ZNF32, MAN2A2, LCMT1, RUFY2, RNU6ATAC, UGGT2, MYO1D, ZNF780A, LOC100130298, MCM10, GALNT6, ZNF717, ZDHHC16, RNF123, TCTN1, SAPCD2, C19orf25, SH3BP2,
MIR92A1, RAB3D, MIR548J, CEP131, SYNGR4, INTS4, HTATIP2, ACTR3C, TCAIM, POU6F1, SF3B5, CDK4, LOC728752, USP35, SKA1, LINC02909, THYN1, ZNF75A, ARF5, MIR3136, ARV1, RPS5, HMOX2, CIRSR, NDUFS6,
IDH3B, CAPN1, TADA2A, TCL1A, GHRL, ZBTB3, MOSPD1, COA8, SCARNA10, ABCC10, PHKA2, RNF25, ERCC4, ZSWIM1, LRRC24, ZNF253, PLD3, PTGES2, HDDC3, GNPTG, ZNF646, KIAA0753, POLR2L, PCOTH, SNHG32,
DNAAF1, MPI, RPL22L1, ATOSB, HSPBAP1, HRAS, CES2, SCAND3, CFAP57, C1QBP, ENKUR, THOC6, TAF8, TRNAU1AP, ZNF614, BLZF1, ENTR1, MYO9A, SLC9B1, THUMPD1, MIR3654, SNORA51, ZNF333, DCAF11, COPG1,
DTNB, ZFAT, SPAG7, COQ7, NOP2, POLR3G, MYO19, ST6GALNAC6, SNORA27, SLC75A1, BRMS1L, TRAPPC14, ALDH3A2, F2R, GRWD1, AGBL5, TRAPPC13, CHFR, FBXL18, ZNF783, TTC23, MIIP, LOC100128398, GEMIN2, ZFP3,
TMCO6, DPP7, LOC100507557, MED8, EXOSC9, COQ8A, DSCC1, CCNE2, KRTCAP2, MCAT, LRSAM1, KLHDC3, RFXANK, DNAJB2, ZNF350, BTD, SLC35E2B, MRPS2, MPST, GBP4, MIR210, DSCR9, PTDSS2, DDA1, MIR3130-2,
CD320, DDX60, CCR1, PCGF1, COA4, ADISSP, ARHGAP44, NUDT2, PMPCA, MIR639, WASHC5, LOC389247, ATAD2B, GYS1, ZNF680, CIAO2B, ERMARD, ENDOG, HLTF, APOBEC4, GTF2F1, MIRLET7I, P3H1, LOC285074, RPP25L,
CFAP418, MTCP1, ZNF764, FDX2, SETD9, KLHL13, GIGYF1, C9orf40, ZNF345, SNORA69, TMEM205, UTP4, TUSC2, MARCHF9, SNORD50B, PSMD13, SNORD1B, TAF11, TRIM21, OVCA2, FAM43A, H2AC14, PPP1R13L, SLC26A2, KLHL20,
PIGY, CIP2A, INTS8, FUCA2, RPLP1, ZC3H10, ABHD3, CBR1, NKIRAS1, GMFG, C11orf71, BCL7A, SERF2, PTGER4, WDR7, LOC642361, CORO7-PAM16, SPG11, PAQR4, ZNF251, ZNF708, TBCB, RRP36, NEDD4, UROD,
ZFP37, EID1, MIR16-1, RPP25, SNX16, SLC35D4, ORAI3, BCKDHB, MAPDA, SSX2IP, DAPK3, MIR1238, XYLB, KCNA3, PFN4, MEN1, PGLS, TUBB2A, SCARF1, ZNF252P-AS1, MAP3K10, BOLA1, MIRLET7F1, CHMP6, DERA,
SNHG7, RRN3P1, CDPF1, AIFM2, RNF166, DOLPP1, HFE, ARRDC2, ZNF639, MYBBP1A, DTWD2, PIH1D2, MIR20A, MXD4, CITED2, SLC19A2, C10orf88, HSF4, NR2C1, TBC1D2, MTHFSD, ODF2L, DBF4B, KDM2B, POLR3F,
SNORD105B, CHST14, ATP6V0E2, DGCR6L, ZNF197, MIR4754, GRN, EMD, SHFL, TNFAIP8L2-SCNM1, RNF214, VCL, VPS50, MGAT4B, TRMT44, ZBTB37, ALG11, SIKE1, SRPRA, GLYCTK, ZNF143, PLA2G4A, MIR4471, NAT9, ZNF630,
TOMM22, KIR3DX1, MUL1, ZNF805, SLC25A5, SRP68, GGA3, POLR2J4, TSPAN4, LOC100270746, NTAQ1, NUBPL, ZSWIM4, HLA-DRB5, ARMCX3, DCTN3, C18orf32, ISG15, MIR545, MRPL34, DYRK3, NT5DC1, KCNA1, PTPDC1, YY1AP1,
ZNF436-AS1, LOC100287042, HSF1, KIZ, FKTN, OSGEP, ABRAXAS2, CMTR2, ACTG1, ZNF446, RPUSD2, TMTC4, HOXB4, IFIT2, UNC45A, YIPF2, TMEM216, ARMCX4, ELOB, NOC4L, DPY19L3, EIF2B3, ANKAR, TPBG, BIVM-ERCC5

Gene list: H3K79me2_GM12878_hg19_1
